Transcription factor: Sox18 (SRY (sex determining region Y)-box 18)
Species: Mus musculus
Database: TFLink, small- and large-scale evidence

Targets (2):
- Oprm1 (opioid receptor, mu 1)
- Prox1 (prospero homeobox 1)
